Signature: Lung_Kakiuchi04_51genes
Species: Homo sapiens
Database: GeneSigDB
Description: Table 4. List of 51 candidate genes for discriminating responder (PR) from non-responder (PD) to gefitiniba aThe top 12 and 51 gene sets were listed as the rank-order of permutational P-values that were<0.001.
Tissue: Lung
Study organism: Human
Platform: Custom cDNA Array
Source paper: PMID 15496427, Table41

Genes (46):
PRKACA, GPN1, TMED4, CCNY, SNX13, CD9, PHLDA2, BCAT1, MRPS9, RBM7, DIS3, ENTR1, ARFIP2, AVEN, PSME3IP1, GCLC, SIK1, PDZK1, KIF3C, EGR2, UTP18, CERT1, SLC35F2, MTMR11, AREG,
RO60, EMC8, PIGK, EIF4EBP2, EIPR1, OSMR, PLBD1, ASPM, DUSP3, SRRM1, PDGFRL, CPSF6, ZNF12, DHRS13, LRRC8A, FEZ2, CORO1C, ACBD3, TOMM7, UFL1, KRT13
